Rippling Muscle Disease
Homo sapiens, Harmonizome dataset DisGeNET Gene-Disease Associations

A muscle tissue disease characterized by muscles unusually sensitive to movement or pressure; the proximal muscles are most affected, especially the thighs. (Human Disease Ontology, DOID_0060255)

Link: https://www.disgenet.org/browser/0/1/0/C1832560
Set type: disease
Association: gene-disease associations curated from genetic association studies
Measurement: genetic association by data aggregation from genome-wide association and other genetic association studies

Genes (8):
RMDN2 SSUH2 CHPT1 FASN DYSF CDC42BPA DHDDS CAV3
